Organism: Danio rerio
Source: Alliance of Genome Resources curated wild-type expression
Aspect: zebrafish anatomy

Genes expressed here (12):
- arr3b (arrestin 3b, retinal (X-arrestin)): (Adult, immunohistochemistry) PMID:33385424
- gnat2 (G protein subunit alpha transducin 2): (Adult, RT-PCR) PMID:34613771
- grk1b (G protein-coupled receptor kinase 1 b): (Adult, immunohistochemistry) PMID:33385424
- grk7a (G protein-coupled receptor kinase 7a): (Adult, immunohistochemistry) PMID:33385424
- grk7b (G protein-coupled receptor kinase 7b): (Adult, immunohistochemistry) PMID:33385424
- grm6a (glutamate metabotropic receptor 6a): (Adult, immunohistochemistry) PMID:39475940
- grm6b (glutamate metabotropic receptor 6b): (Adult, RNA in situ) PMID:39475940
- opn1sw1 (opsin 1 (cone pigments), short-wave-sensitive 1): (Larval:Day 5, RT-PCR) PMID:34613771; (Adult, RNA in situ) PMID:34613771; 1 more
- six6b (SIX homeobox 6b): (Adult, RT-PCR) PMID:34613771
- six7 (SIX homeobox 7): (Adult, RT-PCR) PMID:34613771
- syt5a (synaptotagmin Va): (Adult, RNA in situ) PMID:34468021
- tbx2b (T-box transcription factor 2b): (Adult, RT-PCR) PMID:34613771

Structure: short single cone cell
Retinal cone cell with the shortest outer segment that is located below the outer segments of the adjacent double cone cells.  The short single cone cell is sensitive to UV light and has pronounced endoplasmic reticulum in electron micrographs.
Identifier: ZFA:0005948
Synonyms: ultraviolet-sensitive cone; UV-sensitive cone
Parent terms: is a retinal cone cell
